GO term: positive regulation of translational termination
Species: Canis lupus familiaris
Database: Gene Ontology annotations
Description: Any process that activates or increases the frequency, rate or extent of translational termination.
Identifier: GO:0045905
Synonyms: up regulation of translational termination; up-regulation of translational termination; upregulation of translational termination
Parent terms: is a regulation of translational termination; is a positive regulation of protein-containing complex disassembly; is a positive regulation of translation
Regulates: positively regulates translational termination
Aspect: biological process
Evidence codes: IBA biological aspect of ancestor; IEA electronic annotation

Genes annotated directly (3):
- EIF5A (eukaryotic translation initiation factor 5A): involved in, IEA
- EIF5A2 (eukaryotic translation initiation factor 5A2): involved in, IEA
- JMJD4 (jumonji domain containing 4): involved in, IBA; IEA
